Macaca sinica: curated Gene Ontology annotations
Source: UniProt-GOA
Evidence codes: ISS sequence or structural similarity

extracellular region (cellular component, GO:0005576)
- ASIP (Agouti-signaling protein): located in, ISS

melanin biosynthetic process (biological process, GO:0042438)
- ASIP: involved in, ISS

negative regulation of adenylate cyclase-activating G protein-coupled receptor signaling pathway (biological process, GO:0106072)
- ASIP: involved in, ISS

receptor antagonist activity (molecular function, GO:0048019)
- ASIP: enables, ISS

type 1 melanocortin receptor binding (molecular function, GO:0070996)
- ASIP: enables, ISS
